PFOCR Pathways 2023
Organism: Homo sapiens
Source: Enrichr
Each entry lists genes read from a pathway figure of a published paper.

PMC7922220 F1: JUND, SRC, EGF, FAS, SRF, GRB2, EGFR
PMC7567953 F1: SPHK2, SPHK1, S1PR2, SPNS2, S1PR1, S1PR4, S1PR3, S1PR5
PMC7555106 F3: STAT3, MYC, IL6R, S1PR1, S100A8
PMC6034147 F1: APC, IGF2BP1, MTOR, KLF4, WNT3
PMC7996871 F1: KEAP1, TRAF2, LSR, ATF6, EIF2A, ATF4
PMC7957022 F5: NOTCH3, LDHA, STAT3, TRAF6, BCL2, KRAS, MTOR
PMC7494507 F2: QPCTL, STAT3, MYC, SIRPA, IL6R, CD47
PMC7918312 F7: RPS6, PLP2, PTEN, TSC2, TSC1, PDK1, EIF4E
PMC7339281 F3: ZNF750, SHH, METTL3, TFEB, HNRNPD, FGF14
PMC7391667 F3: YTHDF1, YTHDF2, ELF3, METTL14, YTHDF3, YTHDC1, YTHDC2, MGA
PMC7226441 F2: ZEB1, APC, CDH2, CXCR4, STAT3, CDH1, HIF1A
PMC7344784 F5: ATF2, MDC1, ZEB1, CDK2, ATM, BID, ATR, MDM2
PMC7693462 F6: ACLY, ACSS2, ASPA, ASPNAT, CIC
PMC8024309 F8: IL6, PTEN, GC, ELAVL1, SQSTM1
PMC7871890 F2: IFNE, STAT1, STAT2, IRF9, IFNK, TYK2, JAK1
PMC7797784 F6: CPT1A, ABCA1, GCLC, KEAP1, FAS, NLRP3, GCLM, LDLR
PMC6554024 F4: MYD88, MAVS, TBK1, IRF3, CGAS, IRF7, TLR7, TLR3
PMC7962892 F1: TRAF5, TRADD, FADD, TRAF2, MLKL
PMC8069677 F4: SMAD3, SMAD2, SMAD4, NOX4, NLRP3, TLR4
PMC7311391 F6: BCL2, BAX, CASP3, BID, BCL2L2
PMC4294344 F1: PKM, GLS2, GLDC, SHMT1, MTHFR, PHGDH, PSPH
PMC7160326 F1: GSK3B, APC, DAAM2, LRP6, LRP5, ROR2, DAAM1
PMC7289712 F6: IL1B, IL4, IL6, CCL12, NOS3, CCL2, SOD1
PMC6282071 F3: LYN, CR2, CCL12, IRF5, IRF8, CCL2, MDM2
PMC8038143 F5: MMP7, FAS, BAX, ATM, FADD, ATR
PMC7730574 F5: TLR2, MYD88, JUN, IRAK1, IRAK4, TLR4, TLR3
PMC8043392 F11: RYK, APC, WNT5B, AXIN2, WNT4
PMC7338796 F2: SPR, QPRT, KYNU, ACMSD, KMO, DHFR
PMC7158602 F7: MYD88, TOLLIP, TRAF6, HMGB1, NFKB1, TLR4
PMC7936154 F1: RXRA, PPARA, BAD, MET, IGF1
PMC7749093 F1: CCR2, FAP, CXCR4, TSPO, SSTR2
PMC7232129 F7: IL6, STAT1, MX1, IFIT3B, IFIT2, IFNAR1, IFIT3
PMC7506139 F3: IL1B, FAS, MAK, TXNIP, NLRP3
PMC7851184 F2: PCNA, NOTCH1, IL21, CD4, IL15, JAK3, FOXP3
PMC6606851 F8: GSK3B, APC, WNT3A, WNT5A, ROR2, MMUT
PMC7017938 F1: PDGFRB, MMP2, STAT3, TIMP1, MMP9, EGFR
PMC2948618 F3: ATM, CDC25A, CDC25B, ATR, CDC25C
PMC7561614 F1: MAL, KLHL27, MAEL, PDCL, MVD, CIT
PMC5139139 F4: IRF1, IFNGR2, IFNG, ASL, ENG, COPE, JAK2
PMC7728580 F2: CBS, MMP2, STAT3, MTOR, EGFR
